RIPK2
Homo sapiens, Harmonizome dataset KEA Substrates of Kinases

receptor-interacting serine-threonine kinase 2. This gene encodes a member of the receptor-interacting protein (RIP) family of serine/threonine protein kinases. The encoded protein contains a C-terminal caspase activation and recruitment domain (CARD), and is a component of signaling complexes in both the innate and adaptive immune pathways. It is a potent activator of NF-kappaB and inducer of apoptosis in response to various stimuli. [provided by RefSeq, Jul 2008] (NCBI Entrez Gene Database, 8767)

Link: http://www.ncbi.nlm.nih.gov/gene/8767
Set type: kinase
Association: substrate-kinase associations from low-throughput or high-throughput phosphoproteomics data
Measurement: association by data aggregation

Genes (1):
- RIPK2 (receptor interacting serine/threonine kinase 2)
